# triphosphoric monoester hydrolase activity

Organism: Rattus norvegicus
Source: Gene Ontology annotations
Aspect: molecular function
Evidence codes: IEA electronic annotation; ISO sequence orthology

Catalysis of the hydrolysis of a triphosphoester to give a triphosphate group and a free hydroxyl group.

Genes annotated directly (1):
- Samhd1 (SAM and HD domain containing deoxynucleoside triphosphate triphosphohydrolase 1): enables, IEA; ISO

Identifier: GO:0016793
Parent terms: is a phosphoric ester hydrolase activity
Child terms with annotated genes: dGTPase activity (1); deoxynucleoside triphosphate hydrolase activity (1)
